GO term: cardiac muscle cell fate commitment
Species: Mus musculus
Database: Gene Ontology annotations
Description: The commitment of cells to specific cardiac muscle cell fates and their capacity to differentiate into cardiac muscle cells. Cardiac muscle cells are striated muscle cells that are responsible for heart contraction.
Identifier: GO:0060923
Synonyms: cardiomyocyte cell fate commitment; heart muscle cell fate commitment
Parent terms: is a muscle cell fate commitment; is a cardiac cell fate commitment; part of cardiac muscle cell differentiation
Child terms with annotated genes: cardiac pacemaker cell fate commitment (3)
Aspect: biological process
Evidence codes: IEA electronic annotation; IGI genetic interaction; IMP mutant phenotype; ISO sequence orthology

Genes annotated directly (5):
- Acvr1 (activin A receptor, type 1): involved in, IEA; ISO
- AW551984 (expressed sequence AW551984): acts upstream of or within, IGI with Wnt3a PMID:21554246
- Tbx3 (T-box 3): acts upstream of or within, IMP (occurs in heart; results in commitment to cardiac muscle cell) PMID:18467625
- Wnt3a (WNT family member 3A): acts upstream of or within, IGI with AW551984 PMID:21554246 | involved in, IEA; ISO
- Wt1 (WT1 transcription factor): involved in, IMP PMID:21654746

Further genes annotated to more specific terms (3):
- Tbx18 (T-box18)
- Nkx2-5 (NK2 homeobox 5)
- Tbx5 (T-box 5)
